microRNA set: NEO1
Species: Homo sapiens
Database: miEAA, NPInter precursor

microRNAs (4):
- hsa-mir-107
- hsa-mir-148a
- hsa-mir-148b
- hsa-mir-320a
